# ZFP57 (ZFP57 zinc finger protein)

Organism: Homo sapiens
Source: ChEA3 tissue library, prostate
Content: genes co-expressed with the factor in samples of this tissue

Co-expressed genes (300):
OR3A2, RPL5P19, PNLDC1, OR3A1, OR1R1, QRFPR, TRMT1, CBY2, SLC7A5, GPAT2, MAP7D2, STX10, HR, KRT7, FSCN1, H2AC10P, RPP25, TBC1D2, SLC25A24P2, CDH4, TENT5B, GREP1, TNS4, RP11-478C6.5, PPP1R13L,
PCSK9, NACC1, SOX15, PCDH1, LPAR5, VAV2, HOXD11, TTI1, KRT9, CLTB, SPESP1, NECTIN1, DAB2IP, VDR, ARAP3, NOTCH1, PTPN1, OSBP2, RAB7B, KRT16P4, C7orf57, ARHGEF4, CAV1, LHX6, MTSS2,
TBX18, ANXA8L1, ARL4D, ACSS2, SCNN1A, HOMER3, ANXA8, RP11-320N7.1, PEDS1-UBE2V1, PDLIM1, THOC3, SPTLC1, KRT14, TFCP2L1, GRAMD2A, ERF, CTB-60B18.23, PKMYT1, PPL, BNC1, MROH6, CDCA7, CAV2, THBD, UGT1A6,
KRT17P3, CARD10, ITGB4, CDC25B, TRIM29, ARL4C, TNFRSF6B, DLK2, B4GALT1, KRT17P6, RNF114, TTC7A, CTD-2135J3.4, IER2, CNOT6LP1, MED24, DYNC2I2, SLC3A2, PGAP4, ZMYND8, SFN, CGB7, BUB1B-PAK6, FAT2, GSTP1,
TOR4A, GTF3C5, TRIP6, BLCAP, DBNDD2, CDKN2A, PLCD3, PAK6, RIN1, IL20RB, GJB3, S100A14, SLC1A3, CAPN1, GSDME, NTF4, KRT5, GPR87, FBXO2, LMO1, PKN3, ACD, GTF3C4, EHD2, DDIT4,
DIAPH1, SDC4, SYK, FGFBP1, ERAP2, KRT17, SIRPA, ST6GALNAC4, TCF15, SLX1B, MOB3B, PYCARD, NOC2LP1, ZNF296, LAMA5, ADRM1, PROCR, IRX2, DDX27, JUP, BICD2, MT2A, MYLK2, AC003682.17, DHX35,
TCOF1, ELAVL2, PI4K2A, PHF19, TOX2, KLK5, UBAC1, CALML3, SPHK1, CTB-60B18.22, DEPDC7, S1PR5, RARG, ST6GALNAC2, ARHGAP23, STEAP1B, RPL7AP28, RBM22, GPRIN1, PLXNA2, ADGRG1, NUP188, KRT16, IFITM10, SLC6A15,
YWHAB, IDH3B, SERINC2, CRIP2, HOXD10, MTNR1A, DGKZP1, RP11-887P2.3, TMEM171, ACOT7, CORO6, SULF2, TUBB6, CDH3, TRIM7, DDR1, LAD1, CELSR2, THSD1, ITPR3, LIPE, NELFB, CHADL, PKP1, PROSER2,
SLC43A3, ARRDC1, CTSD, RP11-736N17.9, CCNJL, ATP13A5, FANCE, PLP2, CTC-360G5.8, RAE1, PKP2, PPP1R14C, EGFR, EPS8L2, CTSV, JAG2, MED25, CTC-518B2.8, RUVBL2, SLC4A11, RP11-885L14.1, NOC4L, CYBA, SLX1A, KLRG2,
OSBPL3, MST1R, CAPG, KRT18, MICALL1, KLF13, RP5-878I13.2, BAK1, TUBB4B, FOXC2, RP11-295K3.1, SACK1H, CD109, L1CAM, AJUBA, SF3A2, ACTN4, ARPC2, TPX2, SLC9A3, HEG1, ESPN, IGSF3, RPL26P30, CARD19,
PLEK2, MED27, TPD52L2, C1QL1, PTK6, ALG1L12P, CDKN2B, KRT32, CES2, PLXNA1, CASP1, TBL3, U82695.9, NRM, CTNNBL1, TP63, TKT, FZD10, PRICKLE3, TPBG, S100A2, HS6ST2, ADA, YBX2, SLC25A43,
MRGPRX4, ALDH3A1, SERPINB13, SFRP1, XRCC1, INPP5E, ARSI, AKR1B10, RHEBL1, TENM3, FKBP15, BRME1, SPMAP1, PXDC1, IGF2BP3, CDCA4, PPP1R18, MMP14, HOXA7, COL7A1, ERCC1, RAC2, IRX4, CH17-296N19.1, LIG1
